phosphatidylinositol-3-phosphate phosphatase activity
Xenopus laevis, Gene Ontology annotations

Catalysis of the reaction: 1-phosphatidyl-1D-myo-inositol 3-phosphate + H2O = 1-phosphatidyl-1D-myo-inositol + phosphate.

Identifier: GO:0004438
Synonyms: phosphatidylinositol-3-phosphatase activity
Parent terms: is a phosphatidylinositol monophosphate phosphatase activity
Aspect: molecular function
Evidence codes: IEA electronic annotation; ISS sequence or structural similarity

Genes annotated directly (2):
- pten.L (phosphatase and tensin homolog L homeolog): enables, ISS
- mtmr4.L (myotubularin related protein 4 L homeolog): enables, ISS; IEA

Genes annotated directly: enables, IEA (6):
mtmr14.S, mtmr3.L, mtmr3.S, mtmr4.S, pten.S, sacm1l.L
